L-phenylalanine catabolic process
Homo sapiens, Gene Ontology annotations

The chemical reactions and pathways resulting in the breakdown of L-phenylalanine.

Identifier: GO:0006559
Synonyms: L-phenylalanine breakdown; L-phenylalanine catabolism; L-phenylalanine degradation
Parent terms: is a amino acid catabolic process; is a aromatic amino acid catabolic process; is a proteinogenic amino acid catabolic process
Aspect: biological process
Evidence codes: IBA biological aspect of ancestor; IDA direct assay; IEA electronic annotation; TAS traceable author statement

Genes annotated directly (7):
- FAH (fumarylacetoacetate hydrolase): involved in, IBA; IEA
- GSTZ1 (glutathione S-transferase zeta 1): involved in, TAS PMID:9417084; IBA; IEA
- HGD (homogentisate 1,2-dioxygenase): involved in, TAS PMID:8782815; IEA; IBA
- HPD (4-hydroxyphenylpyruvate dioxygenase): involved in, IEA
- IL4I1 (interleukin 4 induced 1): involved in, IDA PMID:17356132; IDA PMID:25767141
- PAH (phenylalanine hydroxylase): involved in, IEA; IBA
- TAT (tyrosine aminotransferase): involved in, IBA; IEA
